# Enteric Neurons

Organism: Homo sapiens
Source: Enrichr library PanglaoDB Augmented 2021
Set type: marker genes of a cell type
Resource: https://panglaodb.se/

Genes (166):
HOXB5, TTBK2, MAP6, CPLX2, PLEKHA5, FAM13C, CACNA1B, TMEM196, ATF5, ZNF536, ANK2, SLC10A4, CPE, MAP2, PHOX2B, SNX21, GRIA2, PPFIA2, VSTM2A, LIX1, STXBP1, RBFOX1, SNAP91, PPP2R5B, MYL1,
TUB, CYTH3, MFSD6, KIF1A, NEFM, PLCE1, DMKN, LSAMP, JPH3, TAFA5, GDAP1L1, MAPK4, CCK, TMEM179, RGS3, CNTFR, SHC3, ATRNL1, MAP1B, TSHZ1, CASZ1, NRXN1, STMN2, NCAN, VEZT,
CNTN1, ARHGEF28, ELAVL4, NMNAT2, SLC18A3, PHYHIPL, PCDH17, TCEAL7, NACAD, LRRTM1, CACNA1E, HMGCLL1, DCLK2, KCTD16, GAL, RIMBP2, MAPK10, HIVEP3, VSTM2L, CHRNA3, PCLO, KIF1B, KALRN, CARTPT, INA,
CLVS2, EML5, CACNA2D1, ADGRA1, FSTL5, ELAVL3, GFRA2, LRRC4C, GCNT2, TMEM59L, PIK3CA, FILIP1, CADM3, NOVA1, TAFA1, CDK5R2, NMU, CELF6, SCN7A, EFNA5, NDRG4, HAND2, DCLK1, HOXA5, HOXB4,
OPCML, PIRT, DUSP26, TM4SF4, SNAP25, ASIC2, GOLGA7B, CYB561, KCNIP1, ARHGAP26, VIP, FBXO7, CRMP1, TLX2, BRINP1, KCNC1, PARVA, CNTN2, NTRK2, PLPPR4, ADGRL3, SHISA6, RGMB, SCG2, ADCYAP1R1,
ASTN1, LY6H, RGS7BP, TAC1, STXBP5, ADGRB3, ACTL6B, FLOT2, TAGLN3, TMEM151B, GUCY1A2, ST8SIA3, GPR22, TCEAL5, RET, CELF3, ASXL3, TRIM2, TMEM35A, NFASC, SCRT1, GAP43, OLFM3, AHDC1, SLC5A7,
IGF2BP3, SCN3A, ATP2B3, CA10, STMN4, SYT4, PAK5, LRCH2, ZDHHC2, CADM2, SULT4A1, AKAP6, CSRNP3, FAIM2, TOX, SLC7A14
